# alveolar type 1 fibroblast cell, lung

Organism: Homo sapiens
Source: Human Reference Atlas ASCT+B tables
Organ: lung
References: Heitzman, E. Robert, Bedros Markarian, Ira Berger, and Edwin Dailey. “The Secondary Pulmonary Lobule: A Practical Concept for Interpretation of Chest Radiographs.” Radiology 93, no. 3 (September 1, 1969): 507–12. https://doi.org/10.1148/93.3.507.; https://doi.org/10.1148/93.3.507; Lynne Reid. “The Secondary Lobule in the Adult Human Lung, with Special Reference to Its Appearance in Bronchograms.” Thorax 13, no. 2 (June 1, 1958): 110. https://doi.org/10.1136/thx.13.2.110.; https://doi.org/10.1136/thx.13.2.110

Gene markers (13):
- MFAP4 (microfibril associated protein 4)
- COL6A3 (collagen type VI alpha 3 chain)
- FGFR4 (fibroblast growth factor receptor 4)
- TCF21 (transcription factor 21)
- DCN (decorin)
- INMT (indolethylamine N-methyltransferase)
- WNT2 (Wnt family member 2)
- COL1A2 (collagen type I alpha 2 chain)
- CES1 (carboxylesterase 1)
- LUM (lumican)
- FBLN1 (fibulin 1)
- VEGFD (vascular endothelial growth factor D)
- SAA1 (serum amyloid A1)

Protein markers (3):
PLIN2, FBLN1, PCDH15

Located in: alveolus of lung on respiratory bronchiole; pulmonary alveolar duct; pulmonary alveolar parenchyma
